Disease: Joubert Syndrome 27
Species: Caenorhabditis elegans
Database: Alliance of Genome Resources disease annotations
Description: A Joubert syndrome that has material basis in homozygous or compound heterozygous mutation in the B9D1 gene on chromosome 17p11.
Identifier: DOID:0110996
Synonyms: JBTS27
Parent terms: is a Joubert syndrome; is a intellectual disability
Evidence codes: IEA electronic annotation

Associated genes (1):
- mksr-1 (B9 domain-containing protein 1): implicated via orthology, IEA based on B9D1 (Hsa)
